Organism: Homo sapiens
Source: DisGeNET, all sources
Class: Finding

Score 0.3 or more (3):
EDNRA, ESR1, TNF

Score 0.1 to 0.3 (17):
- BRCA2 (BRCA2 DNA repair associated)
- CACNA1A (calcium voltage-gated channel subunit alpha1 A)
- CAPN3 (calpain 3)
- CLCN1 (chloride voltage-gated channel 1)
- KCNC1 (potassium voltage-gated channel subfamily C member 1)
- MPV17 (mitochondrial inner membrane protein MPV17)
- NOTCH3 (notch receptor 3)
- PPOX (protoporphyrinogen oxidase)
- ALDH18A1 (aldehyde dehydrogenase 18 family member A1)
- ATXN2 (ataxin 2)
- SMARCA2 (SWI/SNF related BAF chromatin remodeling complex subunit ATPase 2)
- SPG7 (SPG7 matrix AAA peptidase subunit, paraplegin)
- EIF2B5 (eukaryotic translation initiation factor 2B subunit epsilon)
- SH2B3 (SH2B adaptor protein 3)
- TAB2 (TGF-beta activated kinase 1 (MAP3K7) binding protein 2)
- QRICH1 (glutamine rich 1)
- ALPK1 (alpha kinase 1)

Disease: MIGRAINE WITH OR WITHOUT AURA, SUSCEPTIBILITY TO, 1
UMLS: C3887485
